Vaccinia virus Ankara serine/threonine-protein kinase-like
Homo sapiens, Enrichr library Virus-Host PPI P-HIPSTer 2020

Set type: human proteins that interact, or are predicted to interact, with a virus or viral protein
Resource: http://phipster.org/

Genes (82):
HSPA5, IRS1, LILRB1, PRKACB, PSMD1, JAK3, VCP, ATM, YWHAG, AURKA, VRK2, VARS1, MYC, GRB2, EP300, STAT3, CSNK2A1, STX3, MSN, SFN, SRPK2, CSNK1D, CTNNB1, PFAS, NPM1,
HDAC1, CDK1, CCNB1, BCR, UBC, PLS3, EIF4A3, YWHAE, YWHAZ, TTBK1, YWHAH, CDK5, CSNK2A3, GSK3B, JAK2, YWHAQ, BRCA1, H2AX, SRC, APP, FN1, STK25, CSNK2A2, EGFR, PRKCQ,
GSK3A, PSMD4, HSPA8, SRPK1, ITK, RAD23B, IRS4, AP2A1, HSPA4, RPL27A, MAPK1, AKT1, PLK1, TRIB3, ELAVL1, PRKCI, PKM, TRIM28, PRKCD, CSNK1E, MAP3K3, ITGA4, CDK2, CCNA2, BARD1,
CSNK1G1, BAG3, PRKACA, STAT1, IRS2, TP53, YWHAB
